ovarian follicle
Homo sapiens, Harmonizome dataset TISSUES Text-mining Tissue Protein Expression Evidence Scores

A vesicle in the mammalian ovary that contains a developing egg surrounded by a covering of cells. But there are also insect ovarian follicle cells. (BRENDA Tissue and Enzyme Source Ontology, BTO_0000475)

Set type: tissue
Association: protein-tissue associations from automated text-mining of biomedical literature
Measurement: association by text-mining

Genes (1158):
AMH, GNRH1, FSHR, GDF9, HSD3B1, PGF, BMP15, IGF1, STAR, INHA, LHCGR, CYP19A1, FST, FOXL2, PRL, CBARP, IGFBP2, PGR, EREG, INS, IGFBP3, NR5A1, AREG, HAS2, ZP3,
TNFAIP6, CYP11A1, AKR1C1, AMHR2, TGFB1, ESR1, ESR2, GJA1, CCND2, PTGS2, IGFBP1, CHRFAM7A, CASP3, IGFBP5, CYP17A1, PLG, PTGFR, IFI30, LEP, AMFR, KITLG, ADCY2, ZP4, FDX1, HSD17B6,
IGFBP4, PAPPA, PCNA, OXTR, BMPR2, ZP2, BMP6, AR, FGF2, BAX, NR5A2, ADAMTS1, BMPR1B, ZP1, TNF, ALB, VEGFA, SMAD2, INSL3, GATA4, GPR3, PAEP, TIMP1, POMC, BTC,
GH1, IL1B, IGF2, NOBOX, HSD17B1, AMBP, HSD17B1P1, OXT, SHBG, FGF1, PRLR, DNTT, DAZL, FASLG, AKT1, NLRP5, FIGLA, PDE3A, INHBA, CYP2B6, GNRHR, OTP, GREM1, PGRMC1, RHCG,
PTGER2, EDN1, INHBB, GHR, PLAT, AHR, CSH1, CSH2, MAPK3, CCNB1, H1-8, LEPR, ACVR1B, TF, FSHB, OOSP1, ADCYAP1, SOD2, BMP4, CYTL1, CYP51A1, VCAN, FLT1, SCARB1, EDN2,
MMP2, RNASEH2A, NR0B1, TGFB2, FN1, FOXP2, ZFPM2, TIMP2, PLA2G1B, TSPO, ACVR2A, PRSS23, IGF2R, TP53, LDLR, DLEC1, SRY, GJA4, AKR1C3, SMAD4, SMAD5, FOXO3, BMP7, ANGPT1, TRPC3,
NR4A1, PTGES, MIXL1, HSD11B1, ECE1, ZAR1, PRKAR2B, SPAM1, GATA6, ANGPT2, SOX9, VIP, CREB1, SCP2, REN, SMAD3, PTGS1, CALM2, GNRH2, FOXB1, POU5F1B, EGFR, TIMP3, CALM3, CAT,
ATIC, CALM1, GHRL, WT1, RPL19, ANXA5, MCM8, SLC39A9, IGF1R, SEM1, BMPR1A, NPPC, CALB2, FAM110C, HSD3B2, POU5F1, STC1, NOS3, ACP3, FOXO1, MMP9, EIF4ENIF1, TGFBR1, MVK, G6PD,
DMRT1, EDNRA, NGF, PHGDH, FGA, ADIPOR2, ZNF474, GAPDH, FGF7, IL1A, ACVR1, ACTB, ACTG1, INSR, GPX1, SFRP4, OVGP1, IGFBP6, SLC2A1, PFKP, CDK4, TNFRSF1A, ADIPOR1, ODC1, GHRH,
CTNNB1, KDR, PTEN, GPX4, HSD11B2, USF2, CASP8, MDK, GPX5, MMP1, BMP2, RXFP2, TGFBR2, SOHLH2, IL6, ITIH4, PPARG, SERBP1, SULT2A1, IFNG, CREBRF, FOS, CYP1B1, TRPC6, APOA1,
ALPG, ALPL, ALPP, LRP8, LRP5, PPP4R4, H3-7, CTSL, PSG8, PTGER4, ACR, H3-3B, H3-3A, PLAU, NPPA, CLUH, CCL2, HTRA1, FGF10, A1BG, ADAMTS2, PER2, AFP, CDK1, FBN3,
FZD4, GPR149, NANOG, JUN, LHX8, SMAD1, CD44, PTGDS, SERPINE2, BCL2, ZNF461, CEBPB, PHB1, MMP14, COL4A1, CBR1, MTOR, XIAP, DECR1, PROK1, RXFP1, GPR83, SMAD6, DRAM2, CFLAR,
NID1, SLCO2A1, CYP1A1, BCL2L1, ITGA6, HSPA4, USF1, DGAT2L6, SNRPF, TRIM61, GCLM, MMP19, SLC2A4, CXCL8, SRD5A1, BTG4, HMGCR, GPR12, NR3C1, MKI67, VWF, TUBA1A, EPHX1, WEE2, SERPINA6,
BDNF, CCNE1, VLDLR, TFPI2, TGFB3, CREM, HAPLN1, CD99, NAMPT, HTRA2, PCSK6, ANG, SMAD7, TIMP4, SOHLH1, WASF3, CDH1, STAT3, CASP9, ADAM17, HSD3B7, RSPO1, ACE, LGALS1, ISG15,
RB1, PTGER3, TOX2, ACVR1C, SNURF, GABRE, GCLC, CABCOCO1, CDK2, NPY, FIBP, RARRES2, FGF9, MGAM, CCN2, MMP25, MAPK1, F8, UBXN8, RGS2, CDH2, SLC39A13, HBA2, ACD, SOX2,
ZNF33B, NPS, KISS1R, ID4, HIF1A, NCOA7, FANCL, ID1, RPS6, SPRY2, EGR1, ADM, AFM, GPER1, KLHL8, STRA8, NOTCH1, CDKN1B, HPX, PTGFRN, CNOT11, RLN2, SPRY3, LHB, COMT,
APOE, PDE4D, MAP2K1, FGFR2, ACVR2B, DNASE1, S100A6, TGFBR3, PAQR7, TRH, BCAN, ADAMTS16, ZNF14, MRPS2, PPARA, BEX3, HSPE1, BRCA1, CRH, KLK13, VWC2, NPC1, SERPINC1, HRAS, AGT,
PIK3R1, RETN, CRTC2, MSH6, EDNRB, PLK2, AVP, CMKLR1, SLC30A9, ATP5ME, PLA2G4A, PON3, ID3, FDXR, DENND2B, HAT1, GNB2, GSTA1, DIP2B, SLC39A12, ALCAM, ITGB5, OLR1, TLR4, HPGD,
SLC2A8, ZNF202, KISS1, SLC30A6, NTF4, SCAMP4, FGD3, SPRY1, ERMP1, OSBPL6, IFNA1, HSD17B7, JAG1, APOB, TLK2, BAD, HLA-G, TAC1, IRS1, HOXA7, NFIB, FMR1, HSPA4L, DNAH8, UQCRC1,
SULT1E1, HBA1, BAMBI, PIDD1, CD46, CARTPT, PPP1R12A, GDF3, ZHX2, PTTG3P, ZFP57, PGRMC2, HSD17B3, ACTA1, CASP2, TDRD9, RUNX1, PRKG2, SPON1, PDYN, MRPL41, CD36, SDAD1, HSPG2, PGC,
EDN3, MSMO1, NPM2, LDHA, MLKL, AKR1C4, DHCR24, FTL, MARCKS, KNG1, CDH5, IHH, LOX, AGO3, TNFRSF1B, TNFSF12, HP, CAMK1D, JAK2, NCAM1, NKX2-4, DNMT1, TERT, STAT5B, SDC4,
GNAS, HPR, PDGFRB, GHRHR, SPRY4, NPR1, ADAMTS3, PTGER1, PDE4A, GUCY1B1, MAPK14, NID2, SMAD9, NOG, CD79A, EXOSC8, ZSCAN12, PAM, PER1, GHSR, FTH1, ITGB1, FUT4, SERPINE1, ITPKA,
PEX19, LIPE, ZGLP1, PPP2R2D, DLL4, SNRPN, LCAT, IVNS1ABP, RNF4, SCARB2, YY1, LAPTM4A, LATS1, ANKRD22, PDGFD, FGF8, FABP6, IGSF1, LPA, FGF4, FURIN, TIE1, LGR4, THBS1, RPGRIP1L,
CTSD, NYNRIN, DSPP, NUP54, VASH1, PRKACA, CARD17P, BCL2L11, LHX9, APAF1, AGTR2, TGFA, ORC5, NR6A1, SST, COIL, TEX101, PARP1, IL1R1, LARGE1, MED18, C3, HBEGF, MAP2K2, DHRS9,
IFNW1, HMGCS1, VCL, CYP21A2, GJB1, THRA, TGFB1I1, TRIB2, GSTA3, CTSB, MYC, NRIP1, SRC, ASZ1, ANGPT4, FCGR1A, YBX2, PHF20, HAS3, DDX46, BTG2, SREBF2, TTF1, DICER1, PDILT,
FANCF, HYAL1, NPFFR1, ADCYAP1R1, DNMT3A, GUCY2C, ITGA2, ADAMTS19, POR, NTS, HSP90AB1, ECE2, LTBP3, LTBP2, CPM, LTBP1, PACSIN3, NCOR2, MYO18A, CIAO1, SKI, PRKAG1, ISM2, CALR3, ACSL3,
TSPYL5, NCOA3, S100A11, CBY1, CHRM1, TRIM40, RPL15, MET, PRKCI, HTRA3, NUMA1, STARD6, IL17RD, CRHBP, MIDN, SH3GL2, TP53I3, OCA2, UPP2, ALDOA, ADAM2, AURKA, COLEC12, SOX30, FGF18,
PAQR8, LAP3, MMP26, FSTL3, SYNM, UMODL1, ARFGAP3, NOTCH2NLA, SUGT1, NOTCH2, VNN1, SMO, PCSK5, BRD9, VNN2, SPRR2D, SPSB4, CYB5A, CHRD, RGS11, PAQR5, RABGAP1, GMEB1, KHDC3L, NR1H2,
TSPYL4, CUX1, H2AC14, H2AC7, H2AC12, H2AJ, TBC1D1, MACROH2A2, H2AC17, H2AB1, H2AZ2, H2AB2, ANPEP, SMARCA5, H2AC11, BUB3, SSR1, JUND, H2AC8, H2AC4, BHLHE40, MACROH2A1, HSPH1, FPR1, TRIM24,
CCRL2, RXRB, HSD17B13, TUFM, MCM3, CTSH, PDE8A, EFNB3, CERS4, RNPS1, KDM1B, ROBO4, GPR135, PARM1, DAZAP1, ZNF44, PLA2G12A, SFPQ, FUT5, ISG20, H6PD, ADCY3, BRI3BP, MAPKAPK3, EPHB1,
DENND1A, ARAP2, TLN2, CMKLR2, LARGE2, NAA10, EPHA8, BSX, VEGFC, LTBP4, WNT2B, GLRX, PCP4, LPAR2, PVALB, SSR2, PKNOX2, OR1E1, CCNE2, HYAL2, ADCY10, IL1R2, LTA4H, COASY, BARD1,
AKR7A3, PBX2, RUNX2, RAB3D, GADD45B, NR4A3, ZFR, PTGES2, INTU, G3BP2, HCN3, BMP5, GDF10, H1-3, ADCY6, FERMT2, CCNB1IP1, CALB1, TGIF2LX, KNL1, LPAR4, NLRP14, XYLT2, TFAM, ZBTB32,
DLX6, RGS16, ALK, LBX2, CA4, SCRN1, NFIA, GFPT2, EFNB1, SLCO2B1, RBMXL2, SYP, DHH, TNFSF10, KAT6B, TXN2, ARG2, IMMP2L, PTPN4, UTP20, IRX6, AKR1C2, SGK1, TKT, IRS2,
TRO, CALCB, SLC39A10, BTG3, NAXE, ATF7IP, OGDH, BCKDHB, CITED4, EPHA5, PPM1K, MAP1LC3A, DPF1, BID, ROBO3, CSTF2T, PTCH2, CBX4, SLC30A7, SIM2, GMFG, SLC39A7, PRDX3, PSMC3IP, KRT15,
FOSL1, HYAL4, CATSPER1, SIM1, CNR2, CDV3, MEGF10, EPHA3, DND1, TPST2, APLNR, RPS6KA2, EDC3, GNS, ACHE, CHAT, TGIF1, PRKAB1, ALDH9A1, SPTLC2, CCK, PRKAA2, PON1, PLA2G6, APLP2,
KLKB1, NSDHL, ADSS2, IVD, FKTN, RBBP7, GZMB, GFPT1, EPHA7, GPR34, URB2, SEMA6D, COX5A, PMVK, PARN, STK17B, AGER, MGARP, EIF3F, RNF20, MRI1, ZBTB35, FRRS1L, ADM2, OLFM1,
RTP4, ADH1A, IZUMO1, TTC34, PLAUR, TH, RASSF2, MAK, SMUG1, IGF2BP3, CNTROB, SOX15, SLC2A14, LNPEP, THOP1, TNC, DUSP16, SCLY, MIR184, MAPKAP1, PDE6C, KCTD12, AKAP8, S100A10, GPX3,
AVEN, FXR1, ROBO1, PIGM, NDUFA13, MMP24, CA14, GAL, EFNA5, NGLY1, HGFAC, PHB2, FBN1, SF3A1, ANKRD6, ATP5F1A, PAX6, RAB3IL1, GRM7, CSK, SLC36A2, PTBP1, ALDH1A2, CP, CD300A,
LIPA, KIF20A, SF1, ROBO2, MMD, PRKAG3, OBSL1, TNIK, ADRB2, UCN3, GRB14, SIVA1, B4GALNT2, LMNB1, TNFSF13, H2AZ1, FOXL1, HRH3, PPFIA3, WDFY2, GAD2, CLDN5, MGAT1, AQP9, FGF14,
PRKAA1, FOXD3, IRS4, RNGTT, HCN2, ATF2, PSMC6, ZFHX4, DPPA3, SYDE1, PDCD1, ACSM2A, SLC39A6, SLC30A2, U2AF2, PRKCE, ANGPTL1, ACADL, MRS2, LUZP6, ERV3-1, TACC2, IL18BP, APLN, SLC30A5,
DGKZ, NMI, ZAN, HCN1, DLX5, SRSF9, CDK6, PLBD2, SIRT5, IGF2BP2, PRDX2, DBT, CCDC27, TRIB1, ITGA8, SIRT7, CRIPTO, RAPH1, OTOA, RPS6KB1, RXRG, CTSV, TECTA, PIK3C2A, SEMA3A,
TXNRD2, RPL9, GPR78, LPAR1, ACOT7, FLT4, PLCZ1, MDM2, OAS1, SIRT4, HDLBP, NNT, HMGA1, TRPM7, TAGLN2, PFKL, ECHS1, MAD2L1P1, AGTR1, SFRP2, ETS2, CPA2, TMEM245, PTGES3, TRIM28,
CPE, PNPLA2, CA13, GLI1, FGFR4, PPFIA1, HSPD1, TNFAIP2, EPSTI1, EN1, ALDH1A3, MMP28, MAN1A1, RPTOR, DACH2, STS, SLC7A6, PPAN, PLPP6, NPR3, OPRL1, ADAMTS4, CTNNA3, FRZB, SLC39A14,
STAB2, AZIN1, TAP1, FAAH, SCD5, DGKA, ARNT2, SNAP23, L1CAM, PON2, SLC25A1, PFKM, STAT5A, SLC19A1, UCN, VEGFB, NR1H3, RARB, PITX2, GSN, SEMA6A, MTNR1A, PTTG1, ERAP1, SUMF1,
GJA5, FGF17, MRPL12, MT-ATP8, YWHAH, MAD2L1, TSHR, P2RY2, IFITM2, MTNR1B, OPRM1, APOH, CPEB1, SIRT6, MIR10A, SLC39A8, GGN, PIK3CG, AURKC, TFPI, ITPR2, SQLE, PUM1, SLC6A4, HAS1,
RLN1, NTN1, PDHA1, TUBB2B, KLK7, NEK8, NCOA1, CNTN5, LRPAP1, RPIA, SLC30A4, PNMT, SPARC, PTP4A1, NFE2L1, ADCY4, USO1, TUBGCP4, C11orf58, AKAP12, LINS1, CCL7, PREP, DRD2, ELK3,
AP1M2, FZD9, SERPINA10, HSP90AA1, ADAMTS9, MIR93, PPT2, RBBP4
